p68
Homo sapiens, Harmonizome dataset GeneRIF Biological Term Annotations

Set type: biological term
Association: gene-biological term associations from literature-supported statements describing functions of genes
Measurement: association by literature curation

Genes (27):
ARVCF, AXIN1, DDX17, CTNNB1, HNRNPH2, TP53, NPY4R, E2F3, SRA1, POLR2A, TFE3, MAPT, CALM1, TLK1, POLD3, DDX5, RB1, HDAC1, SRSF1, POLA1, AR, CTCF, PCNA, KAT2B, EP300,
TNFSF10, EWSR1
